# cell cycle progression in S phase: decreased

Organism: Saccharomyces cerevisiae S288C
Source: Saccharomyces Genome Database phenotype annotations

Progression of cells through S phase, the part of the mitotic cell cycle where DNA synthesis occurs.

Genes whose perturbation gives this phenotype (5):
- ORC4 (origin recognition complex subunit 4): reduction of function, classical genetics, accumulation of large-budded cells (five-fold) and corresponding decrease in cells with small buds PMID:21358631
- SKN7 (kinase-regulated stress-responsive transcription factor SKN7): null, classical genetics PMID:27838435
- MET7 (tetrahydrofolate synthase): null, classical genetics, increased accumulation of cells in S phase of the mitotic cell cycle PMID:31647103
- MCM10 (Mcm10p): reduction of function, classical genetics, severe growth defect PMID:27751725
- YAP1 (DNA-binding transcription factor YAP1): null, classical genetics PMID:27838435
